BRWD3 (Homo sapiens): relations recorded in curated interaction databases

BRWD3 interacts with BAG2 (BioGRID) [PMID 31753913]; BRWD1 (BioGRID) [PMID 31753913]; C2CD2L (BioGRID) [PMID 31753913]; CSNK2A1 (BioGRID) [PMID 26344197]; CSNK2A2 (BioGRID) [PMID 31753913]; CUL4A (BioGRID) [PMID 31753913, 31973889]; CUL4B (IntAct/BioGRID) [PMID 26496610, 31753913, 31973889]; DDB1 (BioGRID) [PMID 31753913, 34161765]; DSC2 (BioGRID) [PMID 31753913]; ECHS1 (BioGRID) [PMID 28878358]; FOXL2NB (BioGRID) [PMID 31753913]; H1-4 (BioGRID) [PMID 31753913]; H1-5 (BioGRID) [PMID 31753913]; H3-3A (BioGRID) [PMID 31753913]; H3-3B (BioGRID) [PMID 31753913]; H4C1 (BioGRID) [PMID 31753913]; H4C11 (BioGRID) [PMID 31753913]; H4C12 (BioGRID) [PMID 31753913]; H4C13 (BioGRID) [PMID 31753913]; H4C14 (BioGRID) [PMID 31753913]; H4C15 (BioGRID) [PMID 31753913]; H4C16 (BioGRID) [PMID 31753913]; H4C2 (BioGRID) [PMID 31753913]; H4C3 (BioGRID) [PMID 31753913]; H4C4 (BioGRID) [PMID 31753913].
BRWD3 interacts with H4C5 (BioGRID) [PMID 31753913]; H4C6 (BioGRID) [PMID 31753913]; H4C8 (BioGRID) [PMID 31753913]; H4C9 (BioGRID) [PMID 31753913]; HLA-DRA (BioGRID) [PMID 31753913]; HNRNPH1 (BioGRID) [PMID 26760575]; HNRNPL (BioGRID) [PMID 28611215]; INTS13 (BioGRID) [PMID 31753913]; ITIH4 (BioGRID) [PMID 31753913]; ITSN1 (IntAct) [PMID 35914814]; LLGL2 (IntAct/BioGRID) [PMID 28514442, 33961781]; MACF1 (BioGRID) [PMID 31753913]; NCOR2 (BioGRID) [PMID 31753913]; NEDD8 (BioGRID) [PMID 31753913]; NEURL1 (BioGRID) [PMID 31753913]; NOVA2 (BioGRID) [PMID 31753913]; OSM (BioGRID) [PMID 31753913]; PCMTD1 (BioGRID) [PMID 31753913]; PHIP (BioGRID) [PMID 31753913]; PLEKHN1 (BioGRID) [PMID 31753913]; POLR2K (BioGRID) [PMID 35271311]; PTMA (BioGRID) [PMID 31753913]; SET (BioGRID) [PMID 31753913]; SORL1 (BioGRID) [PMID 31753913]; SSRP1 (BioGRID) [PMID 35271311].
BRWD3 interacts with TERF1 (IntAct/BioGRID) [PMID 26496610]; TSSK4 (BioGRID) [PMID 31753913]; UBXN7 (IntAct/BioGRID) [PMID 18775313, 26389662]; USP7 (BioGRID) [PMID 31753913]; VIRMA (BioGRID) [PMID 29507755]; WDR13 (BioGRID) [PMID 31753913]; ZNF469 (BioGRID) [PMID 31753913].